Organism: Homo sapiens
Source: Harmonizome dataset GO Biological Process Annotations 2015 (part 1 of 2)
Set type: biological process

Genes (4026):
AACS, AADAC, AAK1, AAMDC, AAMP, AATF, ABCA1, ABCA12, ABCA7, ABCC4, ABCD2, ABHD14B, ABHD5, ABI1, ABI2, ABI3BP, ABL1, ABL2, ABLIM1, ABLIM2, ABLIM3, ABR, ABRA, ABRAXAS1, ACACA,
ACACB, ACADVL, ACD, ACE, ACE2, ACER2, ACER3, ACHE, ACIN1, ACKR3, ACLY, ACOD1, ACP3, ACR, ACSL1, ACSL3, ACSL6, ACTN2, ACTN4, ACTR2, ACTR3, ACTR3B, ACTR3C, ACVR1, ACVR1B,
ACVR1C, ACVR2A, ACVR2B, ACVRL1, ADA, ADAM10, ADAM17, ADAM8, ADAM9, ADAMTS20, ADAMTS3, ADAMTS9, ADAMTSL4, ADAR, ADARB1, ADCY1, ADCY10, ADCY2, ADCY3, ADCY4, ADCY5, ADCY6, ADCY7, ADCY8, ADCY9,
ADCYAP1, ADCYAP1R1, ADD1, ADGRA2, ADGRG1, ADGRL1, ADIG, ADIPOQ, ADIPOR1, ADIRF, ADK, ADM, ADNP2, ADORA1, ADORA2A, ADORA2B, ADORA3, ADRA1A, ADRA1B, ADRA1D, ADRA2A, ADRA2B, ADRA2C, ADRB1, ADRB2,
ADRB3, ADRM1, AFAP1L2, AFF1, AGGF1, AGO1, AGO2, AGPAT1, AGPAT2, AGRN, AGT, AGTR1, AGTR2, AGXT2, AHI1, AHR, AHRR, AHSG, AICDA, AIF1, AIFM1, AIFM2, AIM2, AIMP2, AIRE,
AJUBA, AKAP12, AKAP13, AKAP5, AKAP6, AKAP9, AKIRIN2, AKNA, AKR1C2, AKR1C3, AKT1, AKT2, AKTIP, ALDH1A2, ALDH1A3, ALDH3A1, ALK, ALOX12, ALOX12B, ALOX15, ALOX15B, ALS2, ALX1, ALX4, ALYREF,
AMBRA1, AMER1, AMIGO1, AMOTL1, ANAPC1, ANAPC10, ANAPC11, ANAPC2, ANAPC4, ANAPC5, ANAPC7, ANG, ANGPT1, ANGPT4, ANGPTL3, ANK1, ANK2, ANK3, ANKAR, ANKFY1, ANKLE2, ANKRD1, ANKRD17, ANKRD49, ANKRD54,
ANKRD6, ANO6, ANP32B, ANXA1, ANXA2, ANXA3, AP1G1, AP3B1, AP3D1, APAF1, APBB1, APBB2, APC, APEX1, APH1A, APH1B, APLF, APOA1, APOA2, APOA5, APOB, APOBEC1, APOC1, APOC2, APOE,
APOL3, APP, APPL1, AQP1, AR, ARAF, ARAP1, AREG, ARF4, ARF6, ARFGAP1, ARFGEF1, ARG1, ARHGAP1, ARHGAP35, ARHGAP4, ARHGAP5, ARHGAP6, ARHGAP8, ARHGDIA, ARHGEF10, ARHGEF11, ARHGEF12, ARHGEF15, ARHGEF16,
ARHGEF17, ARHGEF18, ARHGEF2, ARHGEF3, ARHGEF39, ARHGEF5, ARHGEF6, ARHGEF7, ARHGEF9, ARID1A, ARID1B, ARID3A, ARID3B, ARID3C, ARID4A, ARID4B, ARID5A, ARL2, ARL2BP, ARL6IP5, ARMCX3, ARNT, ARNT2, ARPC1A, ARPC1B,
ARPC2, ARPC3, ARPC5, ARPC5L, ARPP19, ARRB1, ARRB2, ARRDC3, ARRDC4, ARSB, ASB4, ASCL1, ASF1A, ASH1L, ASH2L, ASIC2, ASNS, ASPA, ASPH, ASPM, ASPNAT, ASS1, ASXL1, ASXL2, ATAD1,
ATAD2, ATAD2B, ATAT1, ATF1, ATF2, ATF3, ATF4, ATF5, ATF6, ATF6B, ATF7IP, ATG10, ATG14, ATG4B, ATG7, ATM, ATMIN, ATOH1, ATP11C, ATP1B1, ATP1B2, ATP1B3, ATP2B4, ATP2C1, ATP5IF1,
ATP6AP1, ATP6AP2, ATP6V0C, ATP6V0D1, ATP6V1C2, ATP8A1, ATP8A2, ATR, ATRAID, ATRX, ATXN1, ATXN1L, ATXN7, ATXN7L3, AURKA, AURKAIP1, AURKB, AURKC, AVIL, AVP, AVPI1, AVPR1A, AVPR2, AXIN1, AXIN2,
AXL, AZIN1, AZIN2, AZU1, B4GALT1, BABAM1, BABAM2, BACH1, BAD, BAG4, BAIAP2L1, BAK1, BAMBI, BANK1, BARD1, BARHL1, BARHL2, BARX2, BAX, BAZ1B, BBS4, BBS7, BCAP31, BCAR1, BCAR3,
BCAS3, BCL10, BCL11B, BCL2, BCL2L1, BCL2L10, BCL2L11, BCL2L12, BCL2L13, BCL3, BCL6, BCL9, BCL9L, BCLAF1, BCR, BDKRB1, BDNF, BECN1, BEND6, BEX1, BEX3, BHLHA15, BICD1, BID, BIK,
BIN1, BIRC2, BIRC3, BIRC5, BIRC6, BIRC7, BIRC8, BLK, BLM, BLNK, BLOC1S2, BLOC1S3, BLOC1S5, BLOC1S6, BMAL1, BMAL2, BMF, BMP10, BMP15, BMP2, BMP3, BMP4, BMP5, BMP6, BMP7,
BMP8A, BMP8B, BMPER, BMPR1A, BMPR1B, BMPR2, BNC1, BNIP2, BNIP3, BNIP3L, BOC, BOK, BOLL, BPTF, BRAF, BRCA1, BRCA2, BRCC3, BRD4, BRD7, BRDT, BRINP1, BRINP2, BRINP3, BRK1,
BRMS1, BRPF1, BST1, BST2, BSX, BTBD10, BTC, BTG1, BTG2, BTK, BTLA, BTRC, BUB1, C15orf62, C18orf32, C1QBP, C1QTNF1, C1QTNF12, C1QTNF2, C1QTNF3, C2, C2CD2L, C2CD5, C3, C3AR1,
C5, C5AR1, C5AR2, C6orf89, CA2, CA7, CAB39, CACNA1G, CACNA1H, CACUL1, CACYBP, CADM1, CADPS2, CALCA, CALCOCO1, CALCR, CALCRL, CALR, CALY, CAMK1, CAMK1D, CAMK2A, CAMK2B, CAMK2D, CAMK4,
CAMKK2, CAMP, CAMTA2, CAND1, CAND2, CANT1, CAP1, CAP2, CAPG, CAPN1, CAPN10, CAPN3, CAPN7, CAPNS1, CAPRIN1, CAPRIN2, CARD10, CARD11, CARD14, CARD8, CARD9, CARF, CARM1, CARMIL1, CARMIL2,
CARTPT, CASK, CASP1, CASP10, CASP14, CASP2, CASP3, CASP5, CASP7, CASP8, CASP8AP2, CASP9, CAT, CAV1, CAV2, CAV3, CAVIN3, CAVIN4, CBFA2T2, CBFA2T3, CBFB, CBL, CBLL1, CBLN1, CBLN2,
CC2D1A, CCAR2, CCBE1, CCDC22, CCDC62, CCDC80, CCDC88A, CCK, CCKBR, CCL11, CCL14, CCL19, CCL2, CCL20, CCL21, CCL24, CCL25, CCL26, CCL28, CCL3, CCL5, CCL7, CCN1, CCN2, CCNA2,
CCNB1, CCNC, CCND1, CCND2, CCND3, CCNE1, CCNH, CCNK, CCNQ, CCNT1, CCNT2, CCNY, CCPG1, CCR1, CCR2, CCR3, CCR7, CD101, CD14, CD180, CD19, CD1D, CD2, CD226, CD24,
CD247, CD248, CD27, CD274, CD276, CD28, CD2AP, CD300A, CD34, CD36, CD38, CD3D, CD3E, CD3G, CD4, CD40, CD40LG, CD44, CD46, CD47, CD5, CD53, CD55, CD58, CD59,
CD63, CD74, CD80, CD81, CD83, CD86, CD8A, CDC123, CDC14B, CDC16, CDC20, CDC23, CDC25B, CDC26, CDC27, CDC34, CDC42, CDC42EP1, CDC42EP2, CDC42EP3, CDC42EP4, CDC42EP5, CDC45, CDC50A, CDC6,
CDC7, CDC73, CDCA2, CDCA7L, CDH1, CDH13, CDH15, CDH2, CDH3, CDH4, CDK1, CDK10, CDK13, CDK2, CDK2AP1, CDK4, CDK5, CDK5R1, CDK5R2, CDK5RAP2, CDK5RAP3, CDK6, CDK7, CDK8, CDK9,
CDKL3, CDKL5, CDKN1A, CDKN1B, CDKN1C, CDKN2A, CDKN2AIP, CDKN2B, CDON, CDX1, CDX2, CDX4, CEBPA, CEBPB, CEBPD, CEBPE, CEBPG, CEBPZ, CELA1, CELF3, CELF4, CEMIP, CENPE, CENPK, CENPV,
CEP131, CEP290, CEP295, CEP43, CFAP20, CFL1, CFL2, CFLAR, CFTR, CGA, CHD1, CHD5, CHD6, CHD8, CHEK1, CHEK2, CHERP, CHI3L1, CHIA, CHMP2A, CHMP2B, CHMP4B, CHMP4C, CHN1, CHN2,
CHP1, CHP2, CHRD, CHRM1, CHRM2, CHRM3, CHRM4, CHRM5, CHRNA3, CHRNB2, CHSY1, CHUK, CHURC1, CHURC1-FNTB, CIAO1, CIB1, CIDEB, CIITA, CIMAP3, CIP2A, CIRBP, CIT, CITED1, CITED2, CITED4,
CKAP2, CLCF1, CLEC11A, CLEC4E, CLEC5A, CLEC6A, CLEC9A, CLIC1, CLIP1, CLIP3, CLN6, CLNK, CLOCK, CLPX, CLRN1, CLSPN, CLTRN, CLU, CMKLR1, CMTM3, CNBP, CNEP1R1, CNOT1, CNOT2, CNOT6,
CNOT6L, CNOT7, CNOT8, CNPY2, CNR1, CNST, CNTF, CNTFR, CNTN1, CNTN2, CNTNAP1, COA3, COA8, COBL, COL16A1, COL18A1, COL1A1, COL26A1, COL3A1, COL4A3, COL8A1, COMMD1, COMT, COP1, COPS5,
COPS8, CORO1A, CORO1B, CPB2, CPEB3, CPT1A, CR1, CRACR2A, CRADD, CRB2, CREB1, CREB3, CREB3L1, CREB3L2, CREB3L3, CREB3L4, CREB5, CREBBP, CREBL2, CREBRF, CREM, CRH, CRHR1, CRHR2, CRIP2,
CRIPTO, CRK, CRKL, CRLF1, CRLF3, CRP, CRTAM, CRTC1, CRTC2, CRTC3, CRX, CSF1, CSF1R, CSF2, CSF3, CSK, CSNK1A1, CSNK1D, CSNK1G2, CSNK2A1, CSNK2A3, CSNK2B, CSPG4, CSPP1, CSRNP1,
CSRNP2, CSRNP3, CSRP3, CTBP1, CTBP2, CTC1, CTCF, CTCFL, CTDNEP1, CTDP1, CTDSP2, CTF1, CTH, CTHRC1, CTLA4, CTNNA1, CTNNA2, CTNNB1, CTNNBIP1, CTNNBL1, CTR9, CTSC, CTSH, CTSS, CTTN,
CUL1, CUL3, CUL4A, CUL4B, CUL7, CUX1, CUX2, CX3CL1, CXCL1, CXCL10, CXCL11, CXCL12, CXCL13, CXCL16, CXCL2, CXCL3, CXCL5, CXCL6, CXCL8, CXCL9, CXCR2, CXCR4, CXCR5, CXXC1, CXXC5,
CYB5D2, CYBA, CYCS, CYFIP1, CYFIP2, CYLD, CYP17A1, CYP1A1, CYP1B1, CYP26B1, CYP27B1, CYP7B1, CYSLTR2, CYTH3, CYTL1, DAB1, DAB2, DAB2IP, DACT1, DAP, DAPK1, DAPK3, DAXX, DAZ1, DAZAP1,
DAZL, DBF4B, DBI, DBNL, DBP, DCAF6, DCC, DCDC2, DCN, DCSTAMP, DCT, DCTN1, DCUN1D3, DDAH1, DDAH2, DDB1, DDIT3, DDIT4, DDN, DDR2, DDRGK1, DDX11, DDX17, DDX19A, DDX20,
DDX39B, DDX3X, DDX41, DDX5, DDX60, DEAF1, DEDD2, DENND6A, DEPDC1B, DERL2, DFFA, DGKI, DHODH, DHPS, DHX33, DHX36, DHX58, DIABLO, DIAPH1, DICER1, DIRAS1, DIRAS2, DISC1, DIXDC1, DKK1,
DKK2, DKKL1, DLC1, DLG1, DLG4, DLGAP5, DLL1, DLL4, DLX2, DLX3, DLX5, DLX6, DMAP1, DMBT1, DMD, DMP1, DMRT1, DMRTA2, DMRTC2, DMTN, DNA2, DNAJA1, DNAJA2, DNAJA3, DNAJB11,
DNAJB9, DNAJC2, DNAJC27, DNAJC3, DNM1L, DNM2, DNMT1, DNMT3B, DNPH1, DOC2B, DOCK2, DOCK7, DOK7, DPP10, DPP4, DPP6, DPPA2, DPYSL2, DPYSL3, DRD1, DRD2, DRD3, DRD4, DRD5, DSCAM,
DSTN, DSTYK, DTHD1, DTNBP1, DUOXA1, DUSP1, DUSP12, DUSP15, DUSP19, DUSP22, DUSP26, DUSP3, DUSP6, DVL1, DVL2, DVL3, DYNAP, DYNC1LI1, DYNC2H1, DYNLL1, DYNLL2, DYRK1A, DYRK1B, DYRK2, E2F1,
E2F3, E2F4, E2F5, E2F7, E2F8, EAF2, EAPP, EBF1, EBF2, EBF3, EBI3, ECE1, ECM1, ECM2, ECT2, EDA, EDA2R, EDAR, EDEM1, EDF1, EDIL3, EDN1, EDN2, EDN3, EDNRA,
EDNRB, EED, EEF1A2, EEF1D, EEF1E1, EEF2, EFNA1, EFNA5, EFNB1, EFNB2, EGF, EGFL6, EGFL7, EGFLAM, EGFR, EGLN3, EGR1, EGR2, EGR3, EGR4, EHD1, EHD2, EHD4, EHF, EI24,
EIF2A, EIF2AK2, EIF2AK3, EIF2B5, EIF2S1, EIF4A3, EIF4E, EIF4EBP1, EIF5A, EIF5A2, EIF5AL1, ELANE, ELAPOR1, ELAVL1, ELF1, ELF2, ELF3, ELF4, ELF5, ELK1, ELK3, ELL, ELL3, ELOA, ELOB,
ELOC, ELP1, ELP3, ELP5, ELP6, EMILIN1, EMP2, EN1, EN2, ENC1, ENDOG, ENG, ENTPD5, ENY2, EOMES, EP300, EPAS1, EPB41L5, EPC1, EPCAM, EPGN, EPHA1, EPHA2, EPHA3, EPHA4,
EPHA7, EPHA8, EPHB1, EPHB2, EPHB3, EPM2AIP1, EPO, EPS8, EPS8L1, EPS8L2, ERBB2, ERBB3, ERBB4, ERCC2, ERCC3, ERCC6, EREG, ERN1, ERP29, ESM1, ESPL1, ESPN, ESR1, ESRRA, ESRRB,
ESRRG, ETS1, ETS2, ETV1, ETV2, ETV4, ETV5, ETV6, EVC, EVL, EVX1, EXOSC2, EXOSC3, EXOSC4, EXOSC9, EXTL3, EYA1, EYA3, EZH2, F10, F2, F2R, F2RL1, F2RL3, F3,
F7, FABP1, FABP3, FADD, FAF1, FAM110C, FAM162A, FAM170A, FAM20C, FANCI, FAP, FAS, FASLG, FASN, FASTKD4, FBH1, FBLN1, FBLN2, FBN2, FBXL15, FBXL5, FBXO22, FBXO5, FBXW11, FBXW4,
FBXW7, FBXW8, FCER1A, FCER1G, FCN1, FCRL2, FER, FES, FEV, FEZ1, FEZF1, FEZF2, FFAR2, FFAR3, FFAR4, FGA, FGB, FGD1, FGD2, FGD3, FGD4, FGF1, FGF10, FGF13, FGF16,
FGF17, FGF18, FGF19, FGF2, FGF20, FGF21, FGF23, FGF3, FGF4, FGF5, FGF6, FGF7, FGF8, FGF9, FGFBP1, FGFBP3, FGFR1, FGFR2, FGFR3, FGFR4, FGG, FGR, FHL2, FHL5, FHOD1,
FIG4, FIS1, FIZ1, FKBP14, FKBP1A, FKBP1B, FKBP8, FLCN, FLI1, FLNA, FLT1, FLT3, FLT3LG, FLT4, FMN1, FN1, FNBP1L, FNDC1, FNDC5, FNIP1, FNIP2, FNTA, FOS, FOSL1, FOSL2,
FOXA1, FOXA2, FOXA3, FOXC1, FOXC2, FOXD1, FOXD3, FOXE1, FOXE3, FOXF1, FOXF2, FOXH1, FOXI1, FOXJ1, FOXJ2, FOXK1, FOXK2, FOXL2, FOXM1, FOXN4, FOXO1, FOXO3, FOXO4, FOXP1, FOXP2,
FOXP3, FPR1, FRAT1, FRAT2, FRMPD4, FRS2, FRZB, FSHB, FSHR, FSTL3, FTMT, FUBP1, FUBP3, FURIN, FUZ, FXN, FXYD1, FYN, FZD1, FZD10, FZD2, FZD3, FZD4, FZD5, FZD7,
FZD8, FZR1, G0S2, GAB1, GAB2, GABPA, GABPB1, GABPB2, GADD45A, GADD45B, GADD45G, GAK, GAL, GALR1, GALR2, GALR3, GAPDHS, GAREM1, GAS1, GAS6, GATA1, GATA2, GATA3, GATA4, GATA5,
GATA6, GBA1, GCG, GCK, GCKR, GCLC, GCM1, GCNT2, GDF1, GDF10, GDF11, GDF15, GDF2, GDF3, GDF5, GDF6, GDF7, GDF9, GDNF, GDPD5, GEN1, GFAP, GFI1, GFPT1, GH1,
GHR, GHRH, GHRHR, GHRL, GHSR, GIP, GIPC1, GIPR, GJA1, GJA5, GKN1, GLI1, GLI2, GLI3, GLIPR2, GLIS1, GLIS2, GLIS3, GLMN, GLMP, GLP1R, GLP2R, GLRA1, GLRX, GLUD1,
GLUL, GML, GNAI2, GNAL, GNAS, GNG3, GNL3, GOLGA4, GOLPH3, GOLPH3L, GOLT1B, GOSR2, GPAM, GPBP1, GPBP1L1, GPC1, GPC3, GPD1, GPD1L, GPER1, GPLD1, GPM6A, GPR161, GPR183, GPR21,
GPR3, GPR37, GPR37L1, GPR52, GPR55, GPR65, GPR68, GPRASP3, GPRC5B, GPX1, GRAP, GRAP2, GRB10, GRB14, GRB2, GRB7, GREM1, GRHL1, GRHL2, GRHL3, GRIK1, GRIK2, GRIK5, GRIN1, GRIN2A,
GRIP1, GRK1, GRK2, GRK5, GRM1, GRM4, GRM5, GRM6, GRN, GSAP, GSDME, GSK3A, GSK3B, GSN, GSTM2, GSTO1, GSTP1, GSX1, GSX2, GTF2A2, GTF2F1, GTF2F2, GTF2H1, GTF2H3, GTF2H4,
GTPBP1, GTSE1, GUCA1A, GUCA1B, GUCA1C, GUCA2A, GUCA2B, GUCY1A1, GUCY1A2, GUF1, GZMA, GZMB, H1-5, H2AX, H2AZ1, H3-5, HACD3, HAND1, HAND2, HAP1, HAS2, HAS3, HAX1, HBB, HBEGF,
HCAR2, HCFC1, HCK, HCRT, HCST, HDAC1, HDAC2, HDAC3, HDAC4, HDAC5, HDAC6, HDAC7, HDAC9, HDGF, HDGFL1, HDGFL2, HEATR1, HEBP2, HELT, HELZ2, HEMK2, HERPUD1, HES1, HES3, HES5,
HEXB, HEXIM1, HEY1, HEY2, HEYL, HFE, HGF, HGS, HHEX, HHLA2, HIC1, HIF1A, HIF1AN, HILPDA, HINFP, HIP1, HIPK1, HIPK2, HIVEP3, HJV, HLA-DMB, HLA-DPA1, HLA-DPB1, HLA-DQA2, HLA-DQB1,
HLA-DQB2, HLA-DRA, HLA-DRB1, HLA-DRB3, HLA-DRB4, HLA-DRB5, HLA-E, HLA-G, HLX, HMBOX1, HMG20B, HMGA1, HMGA2, HMGB1, HMGB2, HMGCR, HMGN1, HMGN5, HMOX1, HMX2, HNF1A, HNF1B, HNF4A, HNF4G, HNRNPAB,
HNRNPD, HNRNPK, HNRNPLL, HOMER1, HOPX, HOXA1, HOXA10, HOXA11, HOXA13, HOXA2, HOXA3, HOXA5, HOXA7, HOXB1, HOXB4, HOXB5, HOXB9, HOXC10, HOXC11, HOXC13, HOXD10, HOXD11, HOXD13, HOXD3, HOXD8,
HOXD9, HP, HPN, HPRT1, HPS1, HPSE, HPX, HRAS, HRG, HRH1, HRH2, HRH3, HRH4, HRK, HSD17B12, HSF1, HSF2, HSF4, HSH2D, HSP90AA1, HSP90AB1, HSP90B1, HSPA2, HSPA5, HSPA8,
HSPB1, HSPBP1, HSPD1, HSPE1, HSPH1, HTR1A, HTR2A, HTR2B, HTR2C, HTR4, HTR6, HTRA1, HTRA2, HTT, HYAL1, HYAL2, HYOU1, ICAM1, ICE1, ICE2, ICMT, ICOS, ID2, ID3, ID4,
IDE, IDO1, IFI16, IFI27, IFIT1, IFIT2, IFITM1, IFNA10, IFNA14, IFNA16, IFNA17, IFNA2, IFNA21, IFNA4, IFNA5, IFNA6, IFNA7, IFNA8, IFNAR1, IFNB1, IFNE, IFNG, IFNK, IFNL1, IFNW1,
IFT172, IFT57, IFT74, IFT80, IFT88, IGBP1, IGF1, IGF1R, IGF2, IGF2R, IGFBP1, IGFBP2, IGFBP3, IGFBP4, IGFBP5, IHH, IKBKB, IKBKE, IKBKG, IKZF1, IKZF2, IKZF4, IL10, IL11, IL12A,
IL12B, IL12RB1, IL12RB2, IL13, IL13RA1, IL15, IL17A, IL17F, IL18, IL18R1, IL19, IL1A, IL1B, IL1RAPL1, IL1RN, IL2, IL20, IL20RA, IL21, IL23A, IL23R, IL24, IL25, IL26, IL27,
IL2RA, IL3, IL31RA, IL33, IL33R, IL34, IL36B, IL36R, IL4, IL4R, IL5, IL6, IL6R, IL6ST, IL7, IL7R, IL9, IL9R, ILDR1, ILF2, ILF3, ILK, IMP3, INCA1, ING1,
ING2, ING3, ING4, ING5, INHA, INHBA, INHBB, INHBC, INHBE, INO80, INPP5K, INS, INSIG1, INSIG2, INSL3, INSM1, INSR, INTU, IP6K2, IPO5, IQGAP1, IQGAP2, IQGAP3, IRAK1, IRAK2,
IRAK4, IRF1, IRF2, IRF2BPL, IRF3, IRF4, IRF5, IRF6, IRF7, IRF8, IRS1, IRS2, IRS4, IRX3, ISG15, ISL1, ISLR2, IST1, ITGA1, ITGA2, ITGA2B, ITGA3, ITGA5, ITGA6, ITGA8,
ITGAL, ITGAV, ITGB1, ITGB1BP1, ITGB2, ITGB3, ITGB3BP, ITLN1, ITM2C, ITPKA, ITPKB, ITPR3, ITSN1, ITSN2, JADE1, JAG1, JAK2, JAK3, JAML, JARID2, JCHAIN, JDP2, JMY, JPH2, JTB,
JUN, JUNB, JUND, JUP, KALRN, KANK1, KAT2A, KAT2B, KAT5, KAT6A, KAT6B, KAT8, KATNB1, KCNA5, KCNE1, KCNE2, KCNE5, KCNH2, KCNJ11, KCNJ2, KCNMA1, KCNN4, KCNQ1, KCTD11, KCTD13,
KCTD20, KDELR3, KDF1, KDM1A, KDM3A, KDM4C, KDM5A, KDM6B, KDM7A, KDM8, KDR, KEAP1, KHDRBS1, KIDINS220, KIF14, KIF23, KIF26B, KIF3B, KIF5B, KIF7, KIFAP3, KIRREL1, KISS1R, KIT, KITLG,
KL, KLB, KLF1, KLF10, KLF11, KLF12, KLF13, KLF15, KLF2, KLF4, KLF5, KLF6, KLF7, KLHDC3, KLK14, KLK5, KLK6, KMT2A, KMT2B, KMT2D, KMT2E, KNDC1, KNG1, KPNA1, KPNA6,
KRAS, KRT17, KRT6A, KSR1, L1CAM, LACRT, LAMA2, LAMB1, LAMC1, LAMP1, LAMTOR1, LAMTOR2, LAMTOR3, LAMTOR4, LAMTOR5, LANCL2, LARP1, LARP4B, LASP1, LAT, LATS1, LBH, LBP, LCK, LCN2,
LCP1, LCP2, LDB1, LDB2, LDLR, LDLRAP1, LEF1, LEFTY1, LEFTY2, LEO1, LEP, LFNG, LGALS1, LGALS16, LGALS3, LGALS8, LGALS9, LGI1, LGR4, LGR5, LGR6, LHCGR, LHX1, LHX2, LHX3,
LHX5, LIF, LIFR, LIG4, LILRB1, LIMD1, LIMK1, LIMS1, LIMS2, LIN28A, LITAF, LMAN1, LMAN2, LMCD1, LMNA, LMNTD2, LMO1, LMO2, LMO3, LMO4, LMX1B, LOXL2, LPAR1, LPAR2, LPAR3,
LPIN1, LPIN2, LPIN3, LPL, LRG1, LRP4, LRP5, LRP6, LRP8, LRRC15, LRRC4B, LRRK1, LRRK2, LRRN3, LRRTM1, LRRTM2, LRRTM3, LSM10, LSM11, LSM14A, LTA, LTB, LTBP3, LTBR, LTF,
LTK, LUM, LURAP1, LY86, LY96, LYL1, LYN, LYST, MAB21L1, MAB21L2, MACC1, MACF1, MACROH2A1, MACROH2A2, MAD2L1, MAD2L2, MADCAM1, MADD, MAF, MAFA, MAFB, MAGEC2, MAGED1, MAGI2, MAGI3,
MAL, MALT1, MAML1, MAML2, MAML3, MAMSTR, MAN2A1, MAOB, MAP10, MAP1B, MAP2K1, MAP2K2, MAP2K3, MAP2K4, MAP2K5, MAP2K6, MAP2K7, MAP3K1, MAP3K10, MAP3K11, MAP3K12, MAP3K13, MAP3K14, MAP3K15, MAP3K19

Gene list: positive regulation of cellular process
Any process that activates or increases the frequency, rate or extent of a cellular process, any of those that are carried out at the cellular level, but are not necessarily restricted to a single cell. For example, cell communication occurs among more than one cell, but occurs at the cellular level. (Gene Ontology, GO_0048522)
Link: http://amigo.geneontology.org/amigo/term/GO:0048522
